Organism: Arabidopsis thaliana
Source: Gene Ontology annotations
Aspect: biological process
Evidence codes: IBA biological aspect of ancestor; IMP mutant phenotype

Genes annotated directly (5):
- DL1 (dynamin-like protein): involved in, IMP PMID:18256049; IMP PMID:27449211
- ATL63 (TOXICOS EN LEVADURA 63): acts upstream of or within, IMP PMID:25704231
- AT3G15380 (Plasma-membrane choline transporter family protein): involved in, IMP PMID:29284002
- GB2 (GTP-binding 2): involved in, IBA
- AT5G05190 (hypothetical protein (DUF3133)): involved in, IMP PMID:25747881

Further genes annotated to more specific terms (6):
AT4G12780, AT4G12770, AT4G36520, AT1G21660, AUL1, AT2G01900

GO term: regulation of endocytosis
Any process that modulates the frequency, rate or extent of endocytosis.
Identifier: GO:0030100
Parent terms: is a regulation of transport; is a regulation of cellular component organization
Regulates: regulates endocytosis
Child terms with annotated genes: negative regulation of endocytosis (5); regulation of receptor-mediated endocytosis (6)
